Organism: Homo sapiens
Source: Enrichr library Rare Diseases GeneRIF ARCHS4 Predictions
Set type: genes associated with a disease
Resource: https://www.ncbi.nlm.nih.gov/gene/about-generif

Genes (200):
AARS1 ABCE1 ACLY AFG3L2 AHCY AK4 ALDOA ANLN ARHGAP11A ATAD2 ATIC ATP5F1B BMS1 BUB1 BUB1B BZW1 C1QBP CANX CCDC47 CCNB1 CCT3 CCT4 CCT5 CCT6A CCT7
CCT8 CDC20 CDC45 CDC6 CDCA2 CDCA5 CEP55 CEP85 CKAP5 CLTC COPS3 CS CSE1L CTNNAL1 CTPS1 CYCS DARS2 DDX21 DEPDC1 DEPDC1B DHCR7 DKC1 DLAT DLD ECT2
EIF1AX EIF2S1 EIF3B EIF3I EIF4G1 EIF5A ENO1 EPRS1 ETF1 ETFA EXO1 FANCI FASTKD4 FEN1 G3BP1 GAPDH GARS1 GART GHITM GLO1 GMPS GNPNAT1 GOT1 GOT2 GPI
GTPBP4 HEATR1 HIGD1A HNRNPC HNRNPF HSP90AB1 HSPA8 HSPA9 HSPD1 IARS1 IARS2 ICMT ILF2 IMMT IMPDH2 IPO4 IPO5 IPO7 KIF20A KIF23 KIF2C KIFC1 LARP1 LARP4 LRPPRC
LRRC59 LYPLA1 MAD2L1 MAPK6 MCM2 MCM3 MCM4 MCM7 MDH1 MDH2 MELK MRPL3 MRPL37 MRPS27 MSH2 MTHFD1 MTHFD2 MYBL2 NAA50 NARS1 NCAPD2 NCAPG NCAPG2 NCAPH NDC1
NME1 NME2 NOC2L NOLC1 NPM1 NUP205 OLA1 PA2G4 PAICS PARP1 PDIA6 PGAM1 PHB1 PLK1 PLK4 PPAT PPIA PPM1G PRDX1 PRDX3 PRDX6 PRMT5 PSAT1 PSMD11 PSMD2
PSMG1 PTGES3 PTPN11 PYCR1 RACGAP1 RAD23B RAN RARS1 RCC1 RFC3 RRM1 RRM2 SACK1D SERBP1 SHCBP1 SHMT2 SKA3 SLC16A1 SLC25A5 SMS SPAG5 SRPK1 SSRP1 STIP1 SUPT16H
SYNCRIP TARS1 TFAM TK1 TOMM20 TPI1 TPX2 TRAP1 TSR1 TUBG1 TUFM UQCRC1 VARS1 VDAC1 VDAC2 WDHD1 WDR3 WDR43 WDR5 XPO1 XPOT XRCC5 XRCC6 YARS1 YWHAG

Set: Pyruvate dehydrogenase deficiency
